silicosis
Homo sapiens, Harmonizome dataset DISEASES Text-mining Gene-Disease Association Evidence Scores

A pneumoconiosis that is an inflammation and scarring of the uper lobes of the lungs causing nodular lesions resulting from inhalation of silica, quartz or slate particles. (Human Disease Ontology, DOID_10325)

Set type: disease
Association: gene-disease associations from automated text-mining of biomedical literature
Measurement: association by text-mining

Genes (125):
- SEC14L3 (SEC14 like lipid binding 3)
- TGFB1 (transforming growth factor beta 1)
- TNF (tumor necrosis factor)
- FASLG (Fas ligand)
- ZBTB32 (zinc finger and BTB domain containing 32)
- SOD2 (superoxide dismutase 2)
- MARCO (macrophage receptor with collagenous structure)
- LANCL2 (LanC like glutathione S-transferase 2)
- IL1B (interleukin 1 beta)
- ACRV1 (acrosomal vesicle protein 1)
- MRPL13 (mitochondrial ribosomal protein L13)
- ACE (angiotensin I converting enzyme)
- PRDX1 (peroxiredoxin 1)
- CD4 (CD4 molecule)
- ARPC3 (actin related protein 2/3 complex subunit 3)
- EGR1 (early growth response 1)
- NLRP3 (NLR family pyrin domain containing 3)
- FN1 (fibronectin 1)
- ADAP2 (ArfGAP with dual PH domains 2)
- CAT (catalase)
- SIGLEC7 (sialic acid binding Ig like lectin 7)
- IL1RN (interleukin 1 receptor antagonist)
- HNRNPA3 (heterogeneous nuclear ribonucleoprotein A3)
- CP (ceruloplasmin)
- FCMR (Fc mu receptor)
- YME1L1 (YME1 like 1 ATPase)
- LYZ (lysozyme)
- DSG3 (desmoglein 3)
- SFTPD (surfactant protein D)
- SLC11A1 (solute carrier family 11 member 1)
- IL1A (interleukin 1 alpha)
- MPO (myeloperoxidase)
- USP4 (ubiquitin specific peptidase 4)
- IGKV1D-42 (immunoglobulin kappa variable 1D-42 (non-functional))
- SCGB1A1 (secretoglobin family 1A member 1)
- FBXO44 (F-box protein 44)
- OVGP1 (oviductal glycoprotein 1)
- NFKBIA (NFKB inhibitor alpha)
- SMAD7 (SMAD family member 7)
- IL17F (interleukin 17F)
- LRRC38 (leucine rich repeat containing 38)
- GPX5 (glutathione peroxidase 5)
- GPX4 (glutathione peroxidase 4)
- TRIP10 (thyroid hormone receptor interactor 10)
- PGM1 (phosphoglucomutase 1)
- CD79A (CD79a molecule)
- PPT1 (palmitoyl-protein thioesterase 1)
- GPX1 (glutathione peroxidase 1)
- HAGH (hydroxyacylglutathione hydrolase)
- KRT75 (keratin 75)
- PAM (peptidylglycine alpha-amidating monooxygenase)
- PTP4A1 (protein tyrosine phosphatase 4A1)
- GLO1 (glyoxalase I)
- GLB1 (galactosidase beta 1)
- SUMO1 (small ubiquitin like modifier 1)
- CARD17P (caspase recruitment domain family member 17, pseudogene)
- RNASEH2A (ribonuclease H2 subunit A)
- HLA-DPB1 (major histocompatibility complex, class II, DP beta 1)
- C3 (complement C3)
- PRTN3 (proteinase 3)
- CASP8 (caspase 8)
- DSG1 (desmoglein 1)
- SERPINA1 (serpin family A member 1)
- MINK1 (misshapen like kinase 1)
- CCL3 (C-C motif chemokine ligand 3)
- CASP3 (caspase 3)
- CCL2 (C-C motif chemokine ligand 2)
- LRG1 (leucine rich alpha-2-glycoprotein 1)
- TIMP1 (TIMP metallopeptidase inhibitor 1)
- POMC (proopiomelanocortin)
- NLRC4 (NLR family CARD domain containing 4)
- CTSE (cathepsin E)
- ELN (elastin)
- CRP (C-reactive protein)
- PATE1 (prostate and testis expressed 1)
- RETNLB (resistin like beta)
- HP (haptoglobin)
- MMP13 (matrix metallopeptidase 13)
- HMOX1 (heme oxygenase 1)
- HPR (haptoglobin-related protein)
- SRRM1 (serine and arginine repetitive matrix 1)
- GC (GC vitamin D binding protein)
- SCARB2 (scavenger receptor class B member 2)
- CD69 (CD69 molecule)
- GUSB (glucuronidase beta)
- FOXD3 (forkhead box D3)
- CHIA (chitinase acidic)
- IL6 (interleukin 6)
- CD36 (CD36 molecule (CD36 blood group))
- TNFRSF1A (TNF receptor superfamily member 1A)
- ALB (albumin)
- JUN (Jun proto-oncogene, AP-1 transcription factor subunit)
- CCL24 (C-C motif chemokine ligand 24)
- CYP1A1 (cytochrome P450 family 1 subfamily A member 1)
- CTSD (cathepsin D)
- TNFRSF6B (TNF receptor superfamily member 6b)
- SRPX2 (sushi repeat containing protein X-linked 2)
- AIM2 (absent in melanoma 2)
- MMP12 (matrix metallopeptidase 12)
- ACOT13 (acyl-CoA thioesterase 13)
- SCARB1 (scavenger receptor class B member 1)
- CTSH (cathepsin H)
- CLEC3B (C-type lectin domain family 3 member B)
- IL9 (interleukin 9)
- FOXP3 (forkhead box P3)
- WDR11 (WD repeat domain 11)
- IL12B (interleukin 12B)
- FGF2 (fibroblast growth factor 2)
- LRBA (LPS responsive beige-like anchor protein)
- PTGDS (prostaglandin D2 synthase)
- MMP2 (matrix metallopeptidase 2)
- CXCL8 (C-X-C motif chemokine ligand 8)
- SRMS (src-related kinase lacking C-terminal regulatory tyrosine and N-terminal myristylation sites)
- TOP1 (DNA topoisomerase I)
- SPP1 (secreted phosphoprotein 1)
- RACK1 (receptor for activated C kinase 1)
- EDA (ectodysplasin A)
- NELFCD (negative elongation factor complex member C/D)
- NT5E (5'-nucleotidase ecto)
- CD68 (CD68 molecule)
- PTGS2 (prostaglandin-endoperoxide synthase 2)
- NDUFAB1 (NADH:ubiquinone oxidoreductase subunit AB1)
- PIN1 (peptidylprolyl cis/trans isomerase, NIMA-interacting 1)
- CTSS (cathepsin S)
- SIX1 (SIX homeobox 1)
